THAP7 (THAP domain containing 7)
Homo sapiens, ChEA3 tissue library, lymphatic

Content: genes co-expressed with the factor in samples of this tissue

Co-expressed genes (300):
CIB1, PEX16, REX1BD, RNASEH2C, FBXL15, TRAPPC6A, SCAND1, RPL36, FAU, TCF25, SCRN2, METTL26, APRT, NR2C2AP, AIP, ABHD14A, SNU13, BBLN, CUTA, EIF3K, SF3B5, SSR2, TBCC, LSM10, ALKBH7,
RPS28, C19orf25, NDUFA11, COX4I1, ANKRD39, SLC25A26, UXT, RASSF7, BRMS1, SLC35H1, VPS28, BLOC1S4, B3GAT3, NME3, NR1H2, ATG4B, CIAO2B, ZNF524, FO538757.1, RP4-583P15.15, SIGIRR, ADCK5, SURF1, DPP7, POLL,
RPS19BP1, RPP21, EIF3F, PIN1, PAXX, LIN7B, MVD, OXLD1, MICOS13, LAMTOR4, BABAM1, ARFRP1, ATP5MC2, DHPS, H2AJ, WDR45, TIMM17B, NDUFA2, RANGRF, MRPL54, CENPT, NUDT16L1, TMUB1, DGCR6L, MRPS21,
PNKP, YJU2B, BLOC1S1, ANAPC16, MRPL11, LSM7, IFI27L2, TUBGCP2, NAA10, SURF2, CTD-2192J16.22, FAHD2CP, CCS, ARRDC1, METTL23, TRABD, MRPL43, RPS9, VAMP2, TSSC4, RPL36AL, SPSB3, RPL35, MCRIP1, MED29,
NDUFB11, EIF3G, NT5C, NDUFB10, POLR3GL, HINT1, ATP5MG, MZT2B, MRPL28, STK16, ELOB, POLE4, PFDN5, TNFRSF14, TOMM7, UBXN11, ARFGAP2, ZNF581, TMCO4, RPS29, ZFYVE19, RPL18, AC004967.7, EEFSEC, CHKB,
COX5B, SIRT3, IFT20, RPS27A, SS18L2, OXA1L, BIN3, SUSD3, SELENOK, COMMD6, SYCE1L, GPSM3, VMA22, MED10, ATP6V1G1, UQCR11, NDUFS3, MTG1, RP11-408P14.1, PMF1, MRPL38, RPL10, MRPL55, DRG2, LIMD2,
MIF, SMDT1, POLR2J, RHOT2, SELENOH, UQCC2, COMMD5, U2AF1L4, MRPL34, FLYWCH2, SNRPN, ARL16, FBXW4, RABGGTA, MGMT, TMEM160, POLR2I, TREX1, RNF113A, UBL5, LMF2, NDUFB8, TXN2, HSD17B8, YDJC,
COPS9, JTB, RAB24, C16orf86, AURKAIP1, ZNHIT2, RPL29, MVB12A, SMIM29, SLC75A1, TUBA4A, DDB2, ABT1, RPL8, AC008592.3, CAPS, FASTK, LIN37, MRPL21, LAMTOR1, CHCHD1, SCNM1, SIRT7, MIF4GD, SRSF7,
TEDC1, SDHAF2, C19orf53, EGLN2, C6orf136, MRPL57, HAUS7, TMEM86B, SSNA1, TMEM116, SHFL, PRR14, PSENEN, TRMT112, ATP5F1E, HINT2, MIGA2, POLR2E, TBCB, ITPA, ICAM3, PSMG3, INTS11, SIVA1, GMFG,
TSTD1, B3GALT4, TMEM42, SDR39U1, TREX2, HIGD2A, CLPP, MRPS26, TRAPPC2L, SMIM11B, COQ8B, SERF2, ZNHIT3, YBEY, GADD45GIP1, USE1, NXT1, RPS14, INPP5K, NOSIP, TAFAZZIN, CHKB-CPT1B, NPRL2, NDUFB7, CCNDBP1,
STX5, RPLP1, NDUFV1, SAP25, TMED4, CIRBP, RBX1, POP4, GPS1, ARF5, CDK10, ARSA, RAB4B, MTFP1, HAX1, COX14, ARMCX7P, KRTCAP2, RPA3, AP5Z1, RER1, TRADD, TMEM80, MOB2, EDF1,
TMEM203, FKBP11, WASH7P, CYBA, MRPL23, RAD9A, STX10, TBL3, ERCC1, DOK2, UBA52, CDC37, NEDD8, SSU72, CDPF1, ISCU, CTD-2073O6.1, UQCC3, WDR83OS, PSTPIP1, PSMB6, APBA3, RPL19, C1orf159, C3orf18
